Disease: immunodeficiency 50
Species: Homo sapiens
Database: Rat Genome Database disease ontology annotations
Description: A combined immunodeficiency characterized by profound lymphopenia, hypogammaglobulinemia, poor immune response to vaccine antigens, fluctuating neutropenia and onset in early childhood of recurrent bacterial or varicella zoster virus infections that has material basis in hemizygous mutation in MSN on chromosome Xq12.
Identifier: DOID:0112001
Synonyms: CID due to moesin deficiency; combined immunodeficiency due to Moesin deficiency; IMD50; immunodeficiency 50, X-linked recessive; MSN-related combined immunodeficiency; MSN-related condition
Parent terms: is a X-linked recessive disease; is a combined immunodeficiency
Evidence codes: IAGP association of genotype and phenotype

Genes annotated directly (1):
- MSN (moesin): IAGP from ClinVar; IAGP from OMIM; IAGP from ClinVar PMID:25741868; 1 more
